# amino acid binding

Organism: Candida parapsilosis CDC317
Source: Gene Ontology annotations
Aspect: molecular function
Evidence codes: IEA electronic annotation

Binding to an amino acid, organic acids containing one or more amino substituents.

Genes annotated directly (2):
- ARG3 (ornithine carbamoyltransferase): enables, IEA
- URA2 (bifunctional carbamoylphosphate synthetase/aspartate transcarbamylase): enables, IEA

Identifier: GO:0016597
Parent terms: is a binding
